Organism: Homo sapiens
Source: Probes & Drugs

Targets (8):
- CYP3A4 (cytochrome P450 family 3 subfamily A member 4): biochemical pActivity 4.9
- HPGD (15-hydroxyprostaglandin dehydrogenase): biochemical pActivity 4.95
- HSD17B10 (hydroxysteroid 17-beta dehydrogenase 10): biochemical pActivity 4.5
- HSP90AA1 (heat shock protein 90 alpha family class A member 1): biochemical pActivity 5.69
- LEF: biochemical pActivity 5.1
- PF3D7_1443900: biochemical pActivity 5.77
- RORC (RAR related orphan receptor C): biochemical pActivity 4.45
- TSHR (thyroid stimulating hormone receptor): biochemical pActivity 4.4

Compound: PD131514
